Organism: Rattus norvegicus
Source: Rat Genome Database disease ontology annotations
Evidence codes: ISS sequence or structural similarity

Genes annotated directly (1):
- Gnai2 (G protein subunit alpha i2): ISS from MouseDO

Disease: inflammatory bowel disease 12
An inflammatory bowel disease that has material basis in variation in the chromosome region 3p21.3.
Identifier: DOID:0110887
Synonyms: IBD12
Parent terms: is a monogenic disease; is a inflammatory bowel disease
